impaired ossification of basisphenoid bone
Mus musculus, Mouse Genome Informatics, Mammalian Phenotype annotations of single-gene genotypes

anomaly in the formation of the bone at the base of the sphenoid bone; arises from an ossification center independent of the remainder of the sphenoid bone

Identifier: MP:0000105
Synonyms: defective ossification of basisphenoid
Parent terms: is a abnormal basisphenoid bone morphology; is a abnormal intramembranous bone ossification

Genes whose perturbation gives this phenotype (3):
- Pdgfra (platelet derived growth factor receptor, alpha polypeptide): Pdgfra<tm2Sor>/Pdgfra<tm2Sor> PMID:9226440; Pdgfra<tm1Sor>/Pdgfra<tm1Sor> PMID:9226440
- Tmem107 (transmembrane protein 107): Tmem107<tm1Lex>/Tmem107<tm1Lex> PMID:28954202
- Apaf1 (apoptotic peptidase activating factor 1): Apaf1<Gt(IRESBetageo)XIX18Pgr>/Apaf1<Gt(IRESBetageo)XIX18Pgr> PMID:9753320
